GW843682
Homo sapiens, DSigDB

Evidence: kinase inhibitor profiling, LINCS panel

Targets (30):
- BMP2K (BMP2 inducible kinase): 1.0% of control activity at 10uM
- DAPK1 (death associated protein kinase 1): 8.6% of control activity at 10uM
- EPHB6 (EPH receptor B6): 9.9% of control activity at 10uM
- FLT3 (fms related receptor tyrosine kinase 3): 12.0% of control activity at 10uM; 1.7% of control activity at 10uM; 1.4% of control activity at 10uM
- FLT4 (fms related receptor tyrosine kinase 4): 1.4% of control activity at 10uM
- GAK (cyclin G associated kinase): 4.1% of control activity at 10uM
- HIPK4 (homeodomain interacting protein kinase 4): 15.0% of control activity at 10uM
- KIT (KIT proto-oncogene, receptor tyrosine kinase): 1.4% of control activity at 10uM
- MAP2K5 (mitogen-activated protein kinase kinase 5): 0.5% of control activity at 10uM
- MAP3K1 (mitogen-activated protein kinase kinase kinase 1): 1.6% of control activity at 10uM
- MAP4K5 (mitogen-activated protein kinase kinase kinase kinase 5): 3.0% of control activity at 10uM
- MERTK (MER proto-oncogene, tyrosine kinase): 7.0% of control activity at 10uM
- MET (MET proto-oncogene, receptor tyrosine kinase): 15.0% of control activity at 10uM
- NEK2 (NIMA related kinase 2): 14.0% of control activity at 10uM
- NUAK2 (NUAK family kinase 2): 6.0% of control activity at 10uM
- PDGFRB (platelet derived growth factor receptor beta): 5.3% of control activity at 10uM
- PIP4K2B (phosphatidylinositol-5-phosphate 4-kinase type 2 beta): 6.6% of control activity at 10uM
- PIP5K1A (phosphatidylinositol-4-phosphate 5-kinase type 1 alpha): 3.4% of control activity at 10uM
- PIP5K1C (phosphatidylinositol-4-phosphate 5-kinase type 1 gamma): 10.0% of control activity at 10uM
- PLK1 (polo like kinase 1): 0.1% of control activity at 10uM
- PLK2 (polo like kinase 2): 0.2% of control activity at 10uM
- PLK3 (polo like kinase 3): 0.0% of control activity at 10uM
- RET (ret proto-oncogene): 8.0% of control activity at 10uM
- RIOK1 (RIO kinase 1): 4.1% of control activity at 10uM
- RIOK3 (RIO kinase 3): 4.2% of control activity at 10uM
- ROCK1 (Rho associated coiled-coil containing protein kinase 1): 4.7% of control activity at 10uM
- SLK (STE20 like kinase): 0.3% of control activity at 10uM
- SRPK1 (SRSF protein kinase 1): 8.9% of control activity at 10uM
- STK10 (serine/threonine kinase 10): 0.0% of control activity at 10uM
- STK3 (serine/threonine kinase 3): 1.8% of control activity at 10uM
